Gm1587
Mus musculus, miEAA, miRTarBase mature

microRNAs (6):
- mmu-miR-329-3p
- mmu-miR-362-3p
- mmu-miR-466f-3p
- mmu-miR-466i-3p
- mmu-miR-466m-3p
- mmu-miR-466o-3p
